GO0045084 positive regulation of interleukin 12 biosynthetic process
Homo sapiens, miEAA, miRWalk GO mature

microRNAs (17):
hsa-let-7i, hsa-let-7i-5p, hsa-miR-1-3p, hsa-miR-146a-5p, hsa-miR-146b-5p, hsa-miR-15a-5p, hsa-miR-15b-5p, hsa-miR-16-5p, hsa-miR-21-5p, hsa-miR-26b-5p, hsa-miR-296-3p, hsa-miR-29b-3p, hsa-miR-335-5p, hsa-miR-383-5p, hsa-miR-409-3p, hsa-miR-93-5p, hsa-miR-98-5p
